microRNA set: cap-independent translational initiation (GO:0002190)
Species: Mus musculus
Database: miEAA, GO Annotations indirect mature

microRNAs (1):
mmu-miR-876-5p
